Organism: Homo sapiens
Source: ChEA3 tissue library, circulatory
Content: genes co-expressed with the factor in samples of this tissue

Co-expressed genes (300):
ADCY2, RP11-307A17.2, ADGRF1, ASPA, ZNF382, MCF2L2, FBXO24, PATL2, RGR, ZNF891, IYD, FAM227A, RP11-455G16.1, DMAC2L, C5AR2, OPRD1, GLB1L3, SAR1B, TMEM236, NPFFR1, ZNF493, RGMA, CTD-2311M21.2, PDE6A, MDM4,
GPLD1, ASB3, ACSBG1, RP11-386I23.1, KIR3DX1, FAM221A, SLC27A5, PTBP2, KIF6, SLC4A5, SFXN2, TAS2R30, TRMT9B, SAG, OPRM1, SLC30A2, NANOG, TOGARAM2, ANXA13, KCNA7, FOXL2NB, CFAP97D1, PRDM7, FRRS1L, RP11-226E21.4,
SUZ12P1, SLC35E3, HLA-DQA1, SLC14A2, AP4S1, KCNV1, KLHL33, RP5-1063M23.3, KATNAL2, ARIH1, WFDC1, CA5B, ZBP1, CTD-2026D20.3, CSMD3, ZNF383, ZNF273, GVQW1, PIAS2, OMG, SCAND2P, CATSPER2, GREB1, C4BPB, LRRC74B,
ATXN3, ZNF667, FZD3, ZNF566, EFCAB6, ZDHHC15, CCDC38, MUC20, ZNF431, CTC-281F24.3, LCLAT1, CYP4F8, MMS22L, ZNF385D, ZNF611, ZNF774, CCDC30, CD38, METTL21A, WDR31, PRRG4, CTD-2554C21.2, HCAR1, ZNF529, SPIB,
ZNF546, INPP5B, WNT2B, SLC24A4, GPR83, ZBTB20, LHFPL5, MRPS17P1, SPN, POC1B, CYB5R5, SEC14L6, ZNF665, MLANA, GPR155, TMEM116, RPS4XP5, SLC71A3P, SV2B, CDKL5, CNTNAP2, ZNF37BP, ZNF8, RC3H1, CHRNA7,
C15orf40, KLRD1, PGBD4, AL023806.1, SRGAP3, FBXL20, TCEANC2, ZNF780A, PCDHA4, SH2D3A, TRIM73, ATP1B2, ZNF562, SDK2, ARL17B, ALG10B, SPATA6L, AGO3, RP11-111M22.2, NAPG, ZNF506, TIMM23B, UBE3D, INO80D, ZBTB25,
CD180, HYCC2, CA5A, CROCCP3, SEC14L5, METTL8, COL28A1, ANKS4B, ZNF101, LIN28A, RP11-381O7.3, MRPL42, NAPB, PLXDC1, ZNF660, PRSS27, XKR4, DLEU1, ZNF556, THAP6, LYRM7, KRABD5, PCDHGA8, GIPR, KCNE1,
ZKSCAN3, RPP14, MGAT4C, SERPINA10, ZNF200, HELB, ZNF345, RP11-484L7.2, TTC39B, PDE1B, ZNF347, ZNF788P, ZNF969P, BSPRY, UBXN2B, GADL1, SCAI, VASH2, GTF2IP7, GTF2IRD2, TNRC6B, CNOT2, STARD9, RAB21, ESR2,
ZNF440, EYS, TMEM67, RSKR, CCDC125, ZNF445, GK5, GARNL3, ZNF568, TMEM33, RREB1, THAP5, C4orf36, ZNF793, FBXO27, SLC35A3, ETNK1, ST8SIA5, TYW5, ZNF674, SLC25A16, UGT1A1, MTRFR, C3orf62, C2orf81,
C12orf76, GABPB2, ACSM2A, RBM12B, ZNF587, HACE1, AC156455.2, ARK2N, DELEC1, TCF23, ANKRD20A19P, OLA1P3, EMSY, CREB5, SEPTIN14, DPH6, NPAP1, RPS6KA5, MYCBPAP, WHAMMP3, DDHD1, ADGRG2, KIAA1958, ZNF527, ZNF789,
ZNF844, ZNF765, ZNF224, ZNF141, RP11-10O17.1, HINFP, POU2F1, L2HGDH, EXOSC6, KCNB1, POU5F2, SSBP2, SEMA6A, CYP3A5, FAM47E, XRCC2, KCNJ5, CFL1P1, ZNF169, GOLGA2P5, EPPIN, BMS1P1, PHC3, PLEKHA5, LRRTM2,
TRAPPC3L, B4GALNT2, GALR1, FGF13, SLC30A4, ZNF814, BRWD1, C16orf54, CCDC162P, ZNF208, ABHD12B, TMC2, INTS6, TSPAN10, DIP2C-AS1, OCLN, AKR1B15, PLA2G2D, TMC4, ASCC1, ZNF826P, NXNL2, TLL2, IGFL4, FOXN2

Transcription factor: CTCFL (CCCTC-binding factor like)
